# oxidoreductase activity, acting on paired donors, with incorporation or reduction of molecular oxygen

Organism: Homo sapiens
Source: Gene Ontology annotations
Aspect: molecular function
Evidence codes: IEA electronic annotation

Catalysis of an oxidation-reduction (redox) reaction in which hydrogen or electrons are transferred from each of two donors, and molecular oxygen is reduced or incorporated into a donor.

Genes annotated directly: enables, IEA (79):
- CYP51A1 (cytochrome P450 family 51 subfamily A member 1)
- CYP4X1 (cytochrome P450 family 4 subfamily X member 1)
- P4HA1 (prolyl 4-hydroxylase subunit alpha 1)
- CYP3A43 (cytochrome P450 family 3 subfamily A member 43)
- CYP1A2 (cytochrome P450 family 1 subfamily A member 2)
- CYP4F12 (cytochrome P450 family 4 subfamily F member 12)
- CYP7A1 (cytochrome P450 family 7 subfamily A member 1)
- CYP11B1 (cytochrome P450 family 11 subfamily B member 1)
- CYP2F1 (cytochrome P450 family 2 subfamily F member 1)
- CYP4F3 (cytochrome P450 family 4 subfamily F member 3)
- CYP2C8 (cytochrome P450 family 2 subfamily C member 8)
- CYP3A7 (cytochrome P450 family 3 subfamily A member 7)
- EGLN1 (egl-9 family hypoxia inducible factor 1)
- CYP2S1 (cytochrome P450 family 2 subfamily S member 1)
- CYP46A1 (cytochrome P450 family 46 subfamily A member 1)
- CYP1A1 (cytochrome P450 family 1 subfamily A member 1)
- PTGS2 (prostaglandin-endoperoxide synthase 2)
- P3H3 (prolyl 3-hydroxylase 3)
- CYP3A4 (cytochrome P450 family 3 subfamily A member 4)
- CYP20A1 (cytochrome P450 family 20 subfamily A member 1)
- CYP11A1 (cytochrome P450 family 11 subfamily A member 1)
- CYP4F2 (cytochrome P450 family 4 subfamily F member 2)
- TBXAS1 (thromboxane A synthase 1)
- CYP27C1 (cytochrome P450 family 27 subfamily C member 1)
- CYP2C19 (cytochrome P450 family 2 subfamily C member 19)
- PTGIS (prostaglandin I2 synthase)
- CYP2G1P (cytochrome P450 family 2 subfamily G member 1, pseudogene)
- CYP11B2 (cytochrome P450 family 11 subfamily B member 2)
- CYP4A22 (cytochrome P450 family 4 subfamily A member 22)
- CYP1B1 (cytochrome P450 family 1 subfamily B member 1)
- EGLN3 (egl-9 family hypoxia inducible factor 3)
- CYP17A1 (cytochrome P450 family 17 subfamily A member 1)
- EGLN2 (egl-9 family hypoxia inducible factor 2)
- OGFOD3 (2-oxoglutarate and iron dependent oxygenase domain containing 3)
- CYP21A2 (cytochrome P450 family 21 subfamily A member 2)
- PLOD3 (procollagen-lysine,2-oxoglutarate 5-dioxygenase 3)
- CYP4V2 (cytochrome P450 family 4 subfamily V member 2)
- CYP2B6 (cytochrome P450 family 2 subfamily B member 6)
- CYP2C18 (cytochrome P450 family 2 subfamily C member 18)
- CYP2D6 (cytochrome P450 family 2 subfamily D member 6 (gene/pseudogene))
- CYP4A11 (cytochrome P450 family 4 subfamily A member 11)
- CYP26C1 (cytochrome P450 family 26 subfamily C member 1)
- CYP4F11 (cytochrome P450 family 4 subfamily F member 11)
- CYP2C9 (cytochrome P450 family 2 subfamily C member 9)
- CYP3A5 (cytochrome P450 family 3 subfamily A member 5)
- CYP4B1 (cytochrome P450 family 4 subfamily B member 1)
- CYP2A7 (cytochrome P450 family 2 subfamily A member 7)
- CYP7B1 (cytochrome P450 family 7 subfamily B member 1)
- OGFOD1 (2-oxoglutarate and iron dependent oxygenase domain containing 1)
- CYP4Z2P (cytochrome P450 family 4 subfamily Z member 2, pseudogene)
- CYP4F8 (cytochrome P450 family 4 subfamily F member 8)
- CYP2A6 (cytochrome P450 family 2 subfamily A member 6)
- CYP2W1 (cytochrome P450 family 2 subfamily W member 1)
- CYP27B1 (cytochrome P450 family 27 subfamily B member 1)
- CYP2J2 (cytochrome P450 family 2 subfamily J member 2)
- P4HA3 (prolyl 4-hydroxylase subunit alpha 3)
- OGFOD2 (2-oxoglutarate and iron dependent oxygenase domain containing 2)
- CYP2A13 (cytochrome P450 family 2 subfamily A member 13)
- CYP8B1 (cytochrome P450 family 8 subfamily B member 1)
- COQ6 (coenzyme Q6, monooxygenase)
- PTGS1 (prostaglandin-endoperoxide synthase 1)
- CYP2E1 (cytochrome P450 family 2 subfamily E member 1)
- P4HA2 (prolyl 4-hydroxylase subunit alpha 2)
- P4HTM (prolyl 4-hydroxylase, transmembrane)
- CYP19A1 (cytochrome P450 family 19 subfamily A member 1)
- CYP39A1 (cytochrome P450 family 39 subfamily A member 1)
- P3H1 (prolyl 3-hydroxylase 1)
- PLOD2 (procollagen-lysine,2-oxoglutarate 5-dioxygenase 2)
- CYP26A1 (cytochrome P450 family 26 subfamily A member 1)
- CYP2D7 (cytochrome P450 family 2 subfamily D member 7 (gene/pseudogene))
- CYP4Z1 (cytochrome P450 family 4 subfamily Z member 1)
- CYP24A1 (cytochrome P450 family 24 subfamily A member 1)
- CYP27A1 (cytochrome P450 family 27 subfamily A member 1)
- CYP2U1 (cytochrome P450 family 2 subfamily U member 1)
- PLOD1 (procollagen-lysine,2-oxoglutarate 5-dioxygenase 1)
- CYP26B1 (cytochrome P450 family 26 subfamily B member 1)
- P3H2 (prolyl 3-hydroxylase 2)
- CYP2R1 (cytochrome P450 family 2 subfamily R member 1)
- CYP4F22 (cytochrome P450 family 4 subfamily F member 22)

Further genes annotated to more specific terms (111):
AGMO, AKR1C1, AKR1C2, AKR1C3, AKR1C4, AKR1D1, ALKBH1, ALKBH2, ALKBH3, ALKBH4, ALKBH5, ALKBH6, ALKBH7, ALKBH8, ASPH, BBOX1, CH25H, CMAHP, COQ7, CTHRC1, DBH, DEGS1, DEGS2, DOHH, FA2H,
FADS1, FADS2, FADS2B, FADS3, FADS6, FAXDC2, FMO1, FMO2, FMO3, FMO4, FMO5, FMO6P, FTO, HIF1AN, HMOX1, HMOX2, HR, HSPBAP1, JMJD4, JMJD6, JMJD7, KDM1A, KDM1B, KDM2A, KDM2B,
KDM3A, KDM3B, KDM4A, KDM4B, KDM4C, KDM4D, KDM4E, KDM4F, KDM5A, KDM5B, KDM5C, KDM5D, KDM6A, KDM6B, KDM7A, KDM8, KMO, METTL3, METTL4, MICAL1, MICAL2, MICAL3, MOXD1, MOXD2P, MSMO1,
MT-RNR2, NLRP11, NOS1, NOS2, NOS3, P4HB, PAH, PAM, PCBD1, PEDS1, PHF2, PHF8, PHYH, PHYHD1, POR, RAD23A, RAD23B, RIOX1, RIOX2, RSBN1, SC5D, SCD, SCD5, SQLE, TET1,
TET2, TET3, TH, TMLHE, TPH1, TPH2, TPO, TYR, TYRP1, TYW5, UTY

Identifier: GO:0016705
Parent terms: is a oxidoreductase activity
Child terms with annotated genes: cholesterol 25-hydroxylase activity (1); prostaglandin-endoperoxide synthase activity (3); steroid 7-alpha-hydroxylase activity (3); coumarin 7-hydroxylase activity (2); arachidonate monooxygenase activity (22); retinoic acid 4-hydroxylase activity (10); 25-hydroxycholecalciferol-24-hydroxylase activity (1); 2-oxoglutarate-dependent dioxygenase activity (68); oxidoreductase activity, acting on paired donors, with incorporation or reduction of molecular oxygen, NAD(P)H as one donor, and incorporation of two atoms of oxygen into one donor (1); oxidoreductase activity, acting on paired donors, with incorporation or reduction of molecular oxygen, NAD(P)H as one donor, and incorporation of one atom of oxygen (31); oxidoreductase activity, acting on paired donors, with incorporation or reduction of molecular oxygen, reduced flavin or flavoprotein as one donor, and incorporation of one atom of oxygen (49); oxidoreductase activity, acting on paired donors, with incorporation or reduction of molecular oxygen, reduced iron-sulfur protein as one donor, and incorporation of one atom of oxygen (11); oxidoreductase activity, acting on paired donors, with incorporation or reduction of molecular oxygen, reduced pteridine as one donor, and incorporation of one atom of oxygen (7); oxidoreductase activity, acting on paired donors, with incorporation or reduction of molecular oxygen, reduced ascorbate as one donor, and incorporation of one atom of oxygen (5); oxidoreductase activity, acting on paired donors, with incorporation or reduction of molecular oxygen, another compound as one donor, and incorporation of one atom of oxygen (9); oxidoreductase activity, acting on paired donors, with oxidation of a pair of donors resulting in the reduction of molecular oxygen to two molecules of water (11); deoxyhypusine monooxygenase activity (1); omega-6 fatty acid desaturase activity (1); all-trans retinol 3,4-desaturase activity (1); all-trans retinal 3,4-desaturase activity (1); all-trans retinoic acid 3,4-desaturase activity (1); 11-cis-retinal 3,4-desaturase activity (1); linoleic acid epoxygenase activity (2); FAD-dependent H3K4me/H3K4me3 demethylase activity (2); halogenase activity (1)
